Organism: Homo sapiens
Source: ScType database
Tissue: Intestine

Expressed markers (15):
ACTG2, ANO1, CHRDL2, CNN1, DES, FBXL22, FRMD6-AS2, GREM2, MYH11, OVCH2, RP11-467I20.6, RP11-626H12.1, TACR2, TAGLN, WIF1

Cell type: Smooth muscle cells, Intestine
